beta-galactoside alpha-2,6-sialyltransferase activity
Homo sapiens, Gene Ontology annotations

Catalysis of the reaction: CMP-N-acetylneuraminate + beta-D-galactoside = N-acetyl-alpha-neuraminyl-(2->6)-beta-D-galactosyl derivative + CMP + H+.

Identifier: GO:0003835
Synonyms: beta-galactosamide alpha-2,6-sialyltransferase activity; beta-galactoside alpha-(2,6)-sialyltransferase
Parent terms: is a sialyltransferase activity
Aspect: molecular function
Evidence codes: EXP inferred from experiment; IBA biological aspect of ancestor; IDA direct assay; IEA electronic annotation; TAS traceable author statement

Genes annotated directly (2):
- ST6GAL1 (ST6 beta-galactoside alpha-2,6-sialyltransferase 1): enables, IDA PMID:23999306; EXP PMID:25733881; EXP PMID:36280670; EXP PMID:37632720; 3 more
- ST6GAL2 (ST6 beta-galactoside alpha-2,6-sialyltransferase 2): enables, IDA PMID:12235148; TAS; IEA; IBA
